Organism: Homo sapiens
Source: TFLink, small- and large-scale evidence (part 1 of 2)

Targets (5378):
A1BG, AAAS, AADAT, AAGAB, AAK1, AAMDC, AAMP, AANAT, AARSD1, AASDH, ABCA5, ABCB9, ABCC5, ABCD1, ABCD3, ABCE1, ABCF3, ABHD10, ABHD11, ABHD12, ABHD14A, ABHD14A-ACY1, ABHD14B, ABHD16A, ABHD17B,
ABHD18, ABHD2, ABHD3, ABHD4, ABHD5, ABHD6, ABI1, ABI2, ABITRAM, ABL1, ABLIM1, ABRACL, ABTB1, ABTB2, ACAA1, ACAA2, ACACA, ACAD10, ACAD11, ACADM, ACADSB, ACADVL, ACAP2, ACAP3, ACAT1,
ACAT2, ACBD7, ACCS, ACD, ACER2, ACER3, ACIN1, ACKR2, ACO2, ACOT1, ACOT8, ACOT9, ACOX1, ACP1, ACP6, ACSF2, ACSL3, ACSL4, ACSS3, ACTB, ACTG1, ACTMAP, ACTN1, ACTN3, ACTN4,
ACTR10, ACTR2, ACTR3, ACTR3B, ACYP2, ADA, ADAM10, ADAM15, ADAM17, ADAM19, ADAM22, ADAMTS6, ADAMTSL4, ADAP2, ADARB1, ADAT1, ADAT2, ADCK1, ADCK2, ADCK5, ADCY9, ADD1, ADD2, ADGRE5, ADGRF3,
ADGRG1, ADGRG6, ADH5, ADHFE1, ADI1, ADIPOR1, ADIPOR2, ADK, ADM, ADNP, ADNP2, ADORA2A, ADPGK, ADRM1, ADSL, AFAP1L1, AFAP1L2, AFDN, AFF1, AFG2A, AFG3L2, AFMID, AGAP1, AGBL2, AGBL3,
AGL, AGPAT1, AGPAT5, AHCTF1, AHCY, AHDC1, AHNAK, AHR, AHRR, AHSA1, AHSA2P, AIDA, AIG1, AIMP1, AIMP2, AIRIM, AJUBA, AK2, AK4, AK6, AK7, AK9, AKAP1, AKAP10, AKAP13,
AKAP8, AKAP8L, AKIP1, AKIRIN1, AKIRIN2, AKR1D1, AKR7A2, AKT1, AKT1S1, AKT3, AKTIP, ALAD, ALDH16A1, ALDH3A2, ALDH6A1, ALDH7A1, ALDH9A1, ALDOA, ALG1, ALG10B, ALG12, ALG2, ALG5, ALG8, ALKBH1,
ALKBH3, ALKBH4, ALKBH7, ALS2, ALYREF, AMACR, AMD1, AMFR, AMMECR1, AMOTL2, AMPD3, AMZ2, ANAPC10, ANAPC11, ANAPC13, ANAPC15, ANAPC16, ANAPC2, ANAPC5, ANGEL1, ANGPTL4, ANKDD1A, ANKFY1, ANKHD1, ANKHD1-EIF4EBP3,
ANKMY1, ANKMY2, ANKRA2, ANKRD10, ANKRD11, ANKRD12, ANKRD13B, ANKRD13C-DT, ANKRD13D, ANKRD16, ANKRD17, ANKRD23, ANKRD24, ANKRD28, ANKRD33B, ANKRD34A, ANKRD36B, ANKRD37, ANKRD39, ANKRD40, ANKRD42, ANKRD46, ANKRD50, ANKRD52, ANKRD54,
ANKRD7, ANKS1A, ANKS3, ANO10, ANO6, ANP32B, ANP32E, ANTXR2, ANXA4, ANXA7, AP1B1, AP1G1, AP1S3, AP2A1, AP2A2, AP2M1, AP2S1, AP3B2, AP3D1, AP3M1, AP3M2, AP3S1, AP3S2, AP4S1, AP5B1,
APAF1, APBB1, APBB2, APEH, APEX1, APEX2, APH1B, APIP, APLF, APMAP, APOBEC3D, APOBEC3G, APOLD1, APP, APPL1, APPL2, APRT, APTX, ARB2A, AREG, ARF1, ARF4, ARF5, ARF6, ARFGAP1,
ARFGAP2, ARFGAP3, ARFGEF2, ARFIP2, ARGLU1, ARHGAP12, ARHGAP22, ARHGAP27, ARHGAP28, ARHGAP32, ARHGAP4, ARHGAP42, ARHGAP5, ARHGDIA, ARHGEF10, ARHGEF11, ARHGEF12, ARHGEF26, ARHGEF3, ARHGEF37, ARHGEF4, ARHGEF7, ARHGEF9, ARID1A, ARID1B,
ARID3A, ARID3B, ARID4A, ARID4B, ARID5A, ARIH1, ARIH2, ARL1, ARL13B, ARL16, ARL3, ARL6IP1, ARL6IP4, ARL6IP6, ARL8B, ARMC6, ARMC8, ARPC5L, ARRDC3, ARRDC4, ARSA, ARSK, ASAH1, ASAP1, ASAP2,
ASB3, ASB6, ASCC1, ASCC2, ASF1B, ASH1L, ASH2L, ASL, ASMTL, ASNS, ASPSCR1, ASTE1, ATAD1, ATAD2, ATAD2B, ATAD3A, ATAD3B, ATE1, ATF1, ATF2, ATF6B, ATF7, ATF7-NPFF, ATF7IP, ATG10,
ATG101, ATG12, ATG13, ATG16L2, ATG4B, ATG4D, ATG7, ATIC, ATM, ATP11B, ATP13A3, ATP13A4, ATP1A1, ATP1B3, ATP23, ATP2B1, ATP2C1, ATP5F1A, ATP5F1B, ATP5F1D, ATP5IF1, ATP5MC1, ATP5ME, ATP5MG, ATP5MJ,
ATP5MK, ATP5PO, ATP6AP1, ATP6V0B, ATP6V1A, ATP6V1B2, ATP6V1D, ATP7B, ATP8A1, ATP8B1, ATR, ATRN, ATXN10, ATXN1L, ATXN2, ATXN2L, ATXN3, ATXN7, ATXN7L3, AURKA, AURKB, AVL9, AZI2, AZIN1, B2M,
B3GALNT2, B3GALT6, B3GNT5, B4GALT1, B4GALT3, B4GALT6, B4GALT7, B9D1, BABAM1, BACH1, BAD, BAG4, BAHD1, BAIAP2, BANF1, BANP, BAP1, BAP18, BAX, BAZ1A, BAZ1B, BAZ2B, BBIP1, BBLN, BBS1,
BBS2, BBS4, BBS7, BBS9, BCAM, BCAP31, BCAR1, BCAR3, BCAS3, BCAT2, BCCIP, BCKDHA, BCL2L12, BCL2L13, BCL3, BCL6, BCL9, BCLAF1, BCOR, BCR, BDNF, BDP1, BECN1, BEND6, BET1L,
BFSP1, BHLHE40, BHLHE41, BICC1, BICD2, BICRA, BICRAL, BID, BIN1, BIN3, BIRC6, BIVM, BLCAP, BLM, BLMH, BLOC1S2, BLOC1S3, BLOC1S6, BLTP1, BLTP2, BLTP3B, BMAL1, BMAL2, BMP2K, BMP4,
BMPR1A, BMPR2, BNC1, BNIP3L, BOD1L1, BOLA1, BORA, BORCS5, BORCS8, BPGM, BPHL, BPNT1, BPNT2, BRAP, BRAT1, BRD2, BRD3, BRD7, BRD9, BRF1, BRF2, BRI3, BRIX1, BRK1, BRMS1L,
BROX, BRPF1, BSG, BTBD10, BTBD3, BTBD6, BTBD7, BTF3, BTG1, BTG3, BTK, BUD23, BUD31, BYSL, BZW1, BZW2, C10orf143, C10orf67, C11orf24, C11orf98, C12orf43, C12orf57, C14orf119, C14orf93, C15orf61,
C16orf95, C17orf100, C17orf67, C17orf75, C18orf21, C18orf54, C19orf12, C19orf25, C19orf44, C19orf47, C19orf48P, C19orf53, C1D, C1GALT1, C1GALT1C1, C1orf122, C1orf159, C1orf174, C1orf198, C1orf50, C1orf53, C1QTNF6, C21orf58, C21orf91, C22orf23,
C22orf39, C22orf46P, C2CD2L, C2CD3, C2CD5, C2orf15, C2orf42, C2orf76, C2orf81, C3orf38, C3orf52, C4orf33, C4orf36, C4orf46, C5orf22, C6orf120, C6orf52, C6orf62, C8orf33, C9orf85, CA13, CA2, CAAP1, CABIN1, CABLES1,
CABLES2, CABYR, CACHD1, CACNB3, CACUL1, CACYBP, CADM3, CAGE1, CALCOCO2, CALD1, CALM1, CALM2, CALM3, CALR3, CALU, CAMK1D, CAMK2D, CAMK4, CAMLG, CAMSAP2, CAMTA1, CAMTA2, CANT1, CANX, CAP1,
CAP2, CAPG, CAPN1, CAPNS1, CAPRIN2, CAPS2, CAPZA1, CAPZA2, CAPZB, CARD19, CARD8, CARINH, CARMIL1, CARS1, CARS2, CASC3, CASD1, CASK, CASP2, CASP3, CASP6, CASP7, CASP9, CAST, CASZ1,
CAT, CATSPERD, CAV1, CBFA2T2, CBFB, CBLB, CBLN3, CBR1, CBR4, CBX2, CBX3, CBX4, CBX5, CBY1, CCAR1, CCBE1, CCDC112, CCDC117, CCDC12, CCDC121, CCDC122, CCDC125, CCDC127, CCDC137, CCDC14,
CCDC15, CCDC150, CCDC157, CCDC163, CCDC171, CCDC18, CCDC28B, CCDC40, CCDC47, CCDC51, CCDC57, CCDC62, CCDC69, CCDC7, CCDC71L, CCDC77, CCDC82, CCDC83, CCDC85C, CCDC87, CCDC92, CCM2, CCN1, CCNB1, CCNB1IP1,
CCND1, CCND3, CCNDBP1, CCNE2, CCNI, CCNJL, CCNL1, CCNL2, CCP110, CCS, CCSAP, CCSER2, CCT2, CCT4, CCT5, CCT6A, CCT6B, CCT8, CD109, CD164, CD276, CD81, CD82, CD9, CDAN1,
CDC123, CDC14A, CDC16, CDC20, CDC20B, CDC25B, CDC25C, CDC37L1, CDC42, CDC42BPA, CDC42BPG, CDC42EP4, CDC42EP5, CDC42SE1, CDC45, CDC50A, CDC7, CDCA3, CDCA5, CDCA7, CDCA7L, CDCA8, CDH1, CDH2, CDH4,
CDHR2, CDIN1, CDIP1, CDIPT, CDK1, CDK10, CDK12, CDK13, CDK14, CDK17, CDK19, CDK2, CDK5, CDK5RAP1, CDK5RAP2, CDK7, CDK9, CDKL3, CDKL5, CDKN1A, CDKN2AIP, CDKN2C, CDPF1, CDR2, CDR2L,
CDT1, CDV3, CDYL, CEBPA, CEBPG, CEBPZ, CELF1, CEMIP2, CENPBD1P, CENPC, CENPE, CENPK, CENPN, CENPP, CENPT, CENPU, CEP131, CEP170, CEP19, CEP250, CEP290, CEP43, CEP57L1, CEP76, CEP78,
CEP83, CEP85, CEP89, CEP95, CEPT1, CERK, CERS2, CERS5, CERT1, CES2, CETN2, CETN3, CFAP184, CFAP20, CFAP20DC, CFAP210, CFAP298, CFAP298-TCP10L, CFAP300, CFAP36, CFAP410, CFAP57, CFAP61, CFAP97, CFDP1,
CFL1, CFL2, CFLAR, CGB7, CGGBP1, CGRRF1, CHAC1, CHCHD3, CHCHD4, CHCT1, CHD1, CHD7, CHD8, CHEK2, CHERP, CHFR, CHID1, CHKA, CHKB, CHKB-CPT1B, CHLSN, CHML, CHMP1A, CHMP1B, CHMP2B,
CHMP4A, CHMP7, CHP1, CHPF, CHPT1, CHRAC1, CHRNB1, CHST11, CHST15, CHSY1, CHURC1-FNTB, CIAO1, CIAO2B, CIAPIN1, CIB1, CIBAR1, CIMIP6, CISD2, CISD3, CITED2, CIZ1, CKAP2, CKAP2L, CKS1B, CKS2,
CLASP1, CLASP2, CLCN3, CLCN7, CLDN16, CLDN6, CLDND1, CLDND2, CLK1, CLMB, CLN3, CLN5, CLN6, CLN8, CLPTM1, CLPTM1L, CLPX, CLSTN1, CLTA, CMBL, CMC2, CMPK1, CMSS1, CNBD2, CNBP,
CNDP2, CNIH1, CNKSR1, CNN2, CNN3, CNNM3, CNNM4, CNOT1, CNOT12, CNOT2, CNOT6, CNOT6L, CNOT7, CNOT8, CNP, CNPPD1, CNPY2, CNPY4, CNST, COA1, COA6, COA7, COG2, COG3, COG6,
COG7, COG8, COIL, COL12A1, COL1A1, COL27A1, COL4A5, COL4A6, COL6A1, COLGALT1, COMMD1, COMMD2, COMMD3, COMMD3-BMI1, COMMD5, COMMD6, COMMD8, COMT, COP1, COPB1, COPB2, COPE, COPS2, COPS4, COPS5,
COPS6, COPS7B, COPZ1, COPZ2, COQ10A, COQ10B, COQ2, COQ4, COQ5, COQ8A, COQ9, CORO1B, CORO1C, CORO2A, COTL1, COX10, COX15, COX18, COX19, COX4I1, COX5A, COX5B, COX6B1, COX7A2L, COX7C,
COXFA4, CPAP, CPEB2, CPEB4, CPLANE1, CPM, CPNE1, CPNE2, CPNE3, CPNE7, CPSF2, CPSF3, CPSF4, CPSF7, CPTP, CRADD, CRAT, CREB1, CREB3, CREB3L2, CREBBP, CREBRF, CREBZF, CRELD2, CRIM1,
CRIPAK, CRIPT, CRK, CRLF3, CROT, CRTC2, CRTC3, CRYL1, CRYZ, CRYZL1, CS, CSAD, CSNK1A1, CSNK1D, CSNK1E, CSNK1G3, CSNK2A1, CSNK2B, CSPP1, CSRNP1, CSRNP2, CSRP1, CSTA, CSTB, CSTF1,
CSTF2T, CSTF3, CT62, CTBP1, CTBP2, CTBS, CTCF, CTDNEP1, CTDP1, CTDSP1, CTDSP2, CTDSPL, CTDSPL2, CTH, CTIF, CTNNA1, CTNNAL1, CTNNB1, CTNS, CTPS1, CTPS2, CTR9, CTSA, CTSB, CTSO,
CTSV, CTSZ, CTTN, CTTNBP2NL, CTU1, CTU2, CUL3, CUL4A, CUL7, CUTA, CUTC, CUX1, CWC15, CWC25, CWC27, CWF19L1, CXCL1, CXCL2, CXXC1, CXXC5, CYB561A3, CYB5B, CYB5R5, CYBC1, CYBRD1,
CYC1, CYCS, CYLD, CYP20A1, CYP2R1, CYP39A1, CYP51A1, CYTH2, CZIB, D2HGDH, DAAM1, DAD1, DAG1, DAGLB, DALRD3, DAP3, DAPK3, DAPP1, DBF4B, DBI, DBNL, DCAF13, DCAF17, DCAF4, DCAF5,
DCAF6, DCAF7, DCAKD, DCBLD2, DCLK2, DCLRE1B, DCLRE1C, DCP1A, DCP2, DCPH1, DCTD, DCTN1, DCTN4, DCTN6, DCTPP1, DCUN1D1, DCUN1D2, DCUN1D3, DCUN1D4, DCUN1D5, DCXR, DDAH2, DDHD1, DDI2, DDIAS,
DDIT3, DDIT4, DDX11, DDX17, DDX19A, DDX19B, DDX23, DDX24, DDX25, DDX27, DDX31, DDX39A, DDX39B, DDX3X, DDX41, DDX42, DDX49, DDX5, DDX52, DDX55, DDX56, DDX59, DDX6, DDX60L, DECR2,
DEGS1, DEK, DELE1, DENND1B, DENND2B, DENND2C, DENND4C, DENND5A, DENND5B, DEPDC1B, DEPDC4, DEPDC5, DEPDC7, DERL1, DERL2, DESI1, DESI2, DEXI, DFFA, DGAT1, DGCR6L, DGCR8, DGKA, DGKD, DGKE,
DGKQ, DHCR24, DHDDS, DHDH, DHFR, DHODH, DHPS, DHRS1, DHRS12, DHX15, DHX16, DHX29, DHX30, DHX33, DHX35, DHX36, DHX38, DHX8, DHX9, DIAPH3, DICER1, DIDO1, DIMT1, DIP2A, DIP2B,
DIPK2A, DIS3, DKK1, DKKL1, DLAT, DLG1, DLG2, DLG4, DLGAP5, DLK2, DLX1, DMAC2, DMAC2L, DMGDH, DMTF1, DMWD, DMXL1, DNAAF10, DNAAF19, DNAAF5, DNAAF6, DNAAF8, DNAH3, DNAI4, DNAI7,
DNAJA1, DNAJB1, DNAJB11, DNAJB2, DNAJC14, DNAJC17, DNAJC19, DNAJC2, DNAJC24, DNAJC25-GNG10, DNAJC27, DNAJC30, DNAJC5, DNAL1, DNASE1, DNM1, DNM1L, DNM2, DNMT1, DNMT3A, DNTTIP1, DNTTIP2, DOCK10, DOCK7, DOK4,
DOLK, DOLPP1, DONSON, DOP1B, DOT1L, DPAGT1, DPCD, DPF2, DPF3, DPH3, DPH5, DPH6, DPM1, DPM2, DPM3, DPP3, DPP7, DPP9, DPY19L1, DPY30, DPYSL2, DRAM2, DRC10, DRC8, DRC9,
DRG1, DRG2, DROSHA, DSCC1, DSE, DSG2, DSN1, DST, DSTYK, DTL, DTWD1, DTWD2, DTYMK, DUOXA1, DUS3L, DUSP1, DUSP10, DUSP11, DUSP18, DUSP2, DUSP22, DUSP28, DUSP4, DUSP5, DUSP6,
DUSP7, DUT, DVL1, DVL2, DYNC1LI1, DYNC2LI1, DYNLT2, DYNLT2B, DYRK1A, DYRK2, DYRK3, DYRK4, DZANK1, E2F3, E2F4, E2F7, E2F8, E4F1, EAF2, EBAG9, EBNA1BP2, ECD, ECHDC2, ECHS1, ECI1,
ECI2, ECT2, EDC3, EDEM1, EDEM3, EDF1, EDRF1, EEA1, EED, EEF1A1, EEF1AKMT2, EEF1AKMT3, EEF1B2, EEF1D, EEF1E1, EEF1G, EEF2, EFCAB11, EFCAB13, EFCAB6, EFHB, EFHC1, EFHD2, EFNA1, EFNA4,
EFNB2, EFTUD2, EGLN2, EGLN3, EHBP1, EHD1, EHD2, EHD4, EHMT1, EID1, EIF1, EIF1AD, EIF1B, EIF2A, EIF2AK3, EIF2AK4, EIF2B1, EIF2B2, EIF2B5, EIF2S1, EIF2S2, EIF3A, EIF3B, EIF3E, EIF3H,
EIF3J, EIF3L, EIF3M, EIF4A1, EIF4A2, EIF4A3, EIF4E2, EIF4EBP1, EIF4G1, EIF4G2, EIF4G3, EIF4H, EIF5A, ELAC1, ELAC2, ELAVL1, ELF1, ELF4, ELK3, ELK4, ELMO3, ELMOD3, ELOF1, ELOVL1, ELP2,
ELP4, ELP5, EMC1, EMC2, EMC3, EMC4, EMC6, EMC7, EMC8, EMC9, EMD, EME2, EMG1, EML2, EML4, EML6, EMSY, ENC1, ENDOD1, ENKUR, ENO1, ENO3, ENOX2, ENSA, ENTPD4,
ENTPD7, ENTR1, ENY2, EOLA2, EP300, EP400P1, EPAS1, EPB41L2, EPB41L4B, EPB41L5, EPC2, EPG5, EPHA2, EPHB3, EPHB4, EPHX1, EPHX2, EPM2A, EPRS1, EPS15L1, EPS8, EPSTI1, ERBB2, ERBIN, ERC1,
ERCC2, ERCC3, ERCC4, ERCC5, ERCC6, ERCC6L2, ERCC8, ERF, ERG28, ERGIC3, ERH, ERI2, ERI3, ERICH6, ERLIN2, ERMARD, ERMP1, ERN1, ERO1A, ERO1B, ERP29, ERV3-1, ERVK3-1, ERVMER34-1, ESCO2,
ESF1, ESR2, ESRP1, ESRRA, ESYT2, ETF1, ETFA, ETFB, ETFBKMT, ETFRF1, ETHE1, ETNK1, ETS1, ETV2, ETV6, EVA1C, EWSR1, EXD1, EXO5, EXOC1, EXOC3, EXOC4, EXOC6B, EXOG, EXOSC1,
EXOSC2, EXOSC3, EXOSC4, EXOSC5, EXOSC7, EXOSC8, EXOSC9, EXT2, EXTL3, EZH2, EZR, F3, F8, FAAP20, FAAP24, FADS3, FAF1, FAF2, FAHD2A, FAM107B, FAM114A1, FAM117A, FAM117B, FAM120A, FAM120AOS,
FAM120C, FAM135A, FAM13A, FAM13B, FAM149B1, FAM151B, FAM162A, FAM168A, FAM168B, FAM171B, FAM174A, FAM177A1, FAM185A, FAM187A, FAM193A, FAM193B, FAM199X, FAM204A, FAM217B, FAM219B, FAM220A, FAM222B, FAM227A, FAM227B, FAM228B,
FAM229B, FAM241B, FAM24B, FAM32A, FAM3A, FAM76B, FAM81A, FANCA, FANCB, FANCC, FANCM, FAP, FAR1, FARSA, FASN, FASTK, FASTKD1, FASTKD3, FASTKD4, FAT4, FAU, FAXDC2, FBH1, FBL, FBN1,
FBN2, FBXL12, FBXL17, FBXL2, FBXL3, FBXL5, FBXL6, FBXL7, FBXL8, FBXL9P, FBXO10, FBXO17, FBXO2, FBXO21, FBXO22, FBXO24, FBXO27, FBXO28, FBXO30, FBXO32, FBXO33, FBXO34, FBXO38, FBXO4, FBXO44,
FBXO45, FBXO46, FBXO48, FBXO5, FBXO9, FBXW11, FBXW2, FBXW7, FCHO2, FCHSD2, FCSK, FDFT1, FDX2, FDXR, FEM1B, FER, FER1L5, FERMT2, FGD4, FGD6, FGF5, FGFR1, FGFR2, FGFR3, FGGY,
FH, FHDC1, FHIP1B, FHOD1, FIBP, FICD, FIG4, FILIP1L, FIP1L1, FIS1, FIZ1, FJX1, FKBP14, FKBP15, FKBP1A, FKBP1B, FKBP2, FKBP3, FKTN, FLAD1, FLCN, FLII, FLNA, FLRT2, FLT3LG,
FLVCR1, FLVCR2, FLYWCH1, FMO5, FNBP4, FNDC11, FNDC3A, FNDC3B, FNIP1, FNIP2, FNTA, FOS, FOSB, FOXA3, FOXC1, FOXD1, FOXJ2, FOXJ3, FOXK2, FOXL1, FOXM1, FOXO3, FOXO4, FOXP1, FOXP4,
FOXRED1, FPGS, FRMD4A, FRMD5, FRMD8, FRS2, FRS3, FRYL, FSAF1, FSCN1, FSD1L, FST, FSTL3, FTO, FTSJ3, FUS, FUT8, FXN, FXR1, FYTTD1, FZD6, FZR1, G2E3, G3BP2, G6PC3,
GAA, GABBR1, GABPA, GABPB1, GABPB2, GADD45B, GAK, GALE, GALK1, GALK2, GALNS, GALNT10, GALNT18, GALNT6, GALNT7, GALT, GANC, GAPDH, GAPVD1, GAREM1, GARRE1, GARS1, GART, GASK1B, GATB,
GATC, GATD1, GCA, GCAT, GCDH, GCFC2, GCH1, GCLM, GCN1, GCSH, GDE1, GDF11, GDF5, GDF9, GDI2, GDPGP1, GEMIN4, GEMIN6, GEMIN7, GEMIN8, GEN1, GET3, GFM2, GFOD1, GFOD2,
GFUS, GGA1, GGA3, GGCT, GGCX, GGNBP2, GGPS1, GID8, GIGYF2, GINS1, GIPR, GIT2, GJB3, GJC1, GK5, GLA, GLB1, GLB1L, GLCCI1, GLCE, GLE1, GLMN, GLOD4, GLRB, GLRX5,
GLS, GLS2, GLT8D1, GLT8D2, GLTP, GLUL, GLYATL1, GLYR1, GMDS, GMFB, GMIP, GMNC, GMNN, GMPPA, GMPPB, GMPR2, GNA13, GNA15, GNAI1, GNAI3, GNAQ, GNAS, GNB1L, GNB2, GNB4,
GNE, GNG5, GNL3, GNPAT, GNPDA1, GNS, GOLGA2, GOLGA4, GOLGA7, GOLGB1, GOLIM4, GOLPH3, GON7, GORAB, GORASP1, GORASP2, GOT1, GOT2, GPAA1, GPANK1, GPAT4, GPATCH3, GPC1, GPCPD1, GPD2,
GPHN, GPHRA, GPHRB, GPN1, GPN2, GPN3, GPR107, GPR108, GPR137, GPR137C, GPR155, GPR157, GPR180, GPR39, GPSM2, GPSM3, GPX4, GRAMD2B, GRB2, GRB7, GREB1L, GRHL1, GRHL2, GRHPR, GRINA,
GRK5, GRK6, GRN, GRPEL1, GRSF1, GSAP, GSDMD, GSE1, GSK3B, GSKIP, GSPT1, GSR, GSTA4, GSTCD, GSTK1, GSTO2, GSTP1, GSTZ1, GTF2A2, GTF2B, GTF2F2, GTF2H2C, GTF2H3, GTF2I, GTF2IRD1,
GTF2IRD2B, GTF3A, GTF3C2, GTF3C3, GTF3C5, GTF3C6, GTPBP1, GTPBP3, GTPBP4, GUF1, GUK1, GYS1, GZF1, H2AC11, H2AC21, H2AJ, H2AZ2, H2BC15, H2BC17, H3-3A, H3C1, H4C1, HABP4, HADHA, HADHB,
HAGHL, HAPSTR1, HARBI1, HARS1, HARS2, HASPIN, HAUS2, HAUS4, HAUS6, HCFC2, HDAC1, HDAC3, HDAC4, HDGF, HDHD2, HDHD3, HDLBP, HEATR1, HEATR5A, HEATR5B, HECTD4, HEG1, HELQ, HELZ, HEMK1,
HERC1, HERC3, HERC4, HERPUD1, HERPUD2, HES6, HEXD, HEXIM1, HEXIM2, HGH1, HGS, HHIP, HIBADH, HIF1AN, HIGD1A, HIGD2A, HILPDA, HINFP, HINT1, HINT2, HIP1, HIPK1, HIPK2, HIPK3, HIRA,
HIVEP1, HIVEP2, HIVEP3, HK2, HLCS, HM13, HMBOX1, HMBS, HMG20A, HMG20B, HMGA1, HMGB1, HMGB2, HMGB3, HMGCL, HMGCR, HMGCS1, HMGN1, HMOX2, HNRNPA1, HNRNPAB, HNRNPC, HNRNPD, HNRNPF, HNRNPH1,
HNRNPH3, HNRNPK, HNRNPLL, HNRNPM, HNRNPR, HNRNPU, HNRNPUL1, HOMER2, HOMER3, HOMEZ, HOOK2, HOXA2, HOXC8, HP1BP3, HPCAL1, HPRT1, HPS1, HPS3, HPSE, HRAS, HS3ST1, HSBP1, HSCB, HSD11B1L, HSD17B12,
HSD17B6, HSDL2, HSF1, HSP90AA1, HSP90AB1, HSP90B1, HSPA1A, HSPA1B, HSPA1L, HSPA2, HSPA4L, HSPA5, HSPA8, HSPB1, HTR1B, HYAL3, HYCC1, HYCC2, HYI, HYKK, HYOU1, IAH1, IARS1, ICAM1, ICAM5,
ICE1, ICE2, ID3, IDH1, IDH3A, IDI1, IDS, IER2, IFFO2, IFI27L1, IFI27L2, IFI30, IFITM3, IFNAR1, IFNLR1, IFRD1, IFT122, IFT140, IFT20, IFT25, IFT74, IFT80, IFTAP, IGF2BP2, IGF2R,
IGFBP3, IGHMBP2, IK, IKBIP, IKBKB, IKZF5, IL10RB, IL11, IL12A, IL12B, IL15, IL17D, IL17RA, IL1R1, IL23A, IL5RA, IL6R, IL6ST, ILF2, ILF3, ILK, ILRUN, IMMT, IMP4, IMPA1,
IMPA2, IMPACT, IMPDH1, IMPDH2, ING1, ING2, ING5, INKA2, INO80C, INPP4B, INPP5A, INPP5E, INPP5F, INPP5K, INSIG1, INTS10, INTS11, INTS12, INTS13, INTS14, INTS2, INTS3, INTS6, INTS7, INTS9,
INTU, IPO11, IPO13, IPPK, IQCB1, IQCH, IQSEC1, IRAK1BP1, IREB2, IRF1, IRF2, IRF2BP2, IRF3, IRF9, IRS1, IRS2, ISCA1, ISCA2, ISCU, ISOC1, IST1, ITCH, ITGA2, ITGA3, ITGAE,
ITGAV, ITGB1BP1, ITK, ITM2B, ITPA, ITPKA, ITPR2, ITPRID2, ITPRIP, ITPRIPL2, IVD, IWS1, IZUMO4, JADE1, JAK1, JAK3, JARID2, JKAMP, JMJD1C, JMJD6, JMJD8, JMY, JOSD1, JPT1, JSRP1,
JTB, JUN, JUND, JUP, KALRN, KANK2, KANSL1, KANSL1L, KANSL3, KARS1, KAT14, KAT2B, KAT6B, KAT7, KAT8, KATNAL1, KATNIP, KBTBD3, KCMF1, KCNAB2, KCNG1, KCNK6, KCTD1, KCTD10, KCTD11,
KCTD13, KCTD2, KCTD21, KCTD5, KCTD7, KCTD9, KDELR2, KDM1A, KDM1B, KDM2A, KDM3A, KDM4A, KDM4C, KDM4D, KDM5A, KDM5B, KDM5C, KDM6A, KDM6B, KDM8, KDSR, KEAP1, KGD4, KHDC1, KHDC4,
KHDRBS1, KHNYN, KHSRP, KIAA0319L, KIAA0513, KIAA0825, KIAA1143, KIAA1191, KIAA1328, KIAA1958, KIAA2013, KIF11, KIF13A, KIF13B, KIF15, KIF1B, KIF20B, KIF21A, KIF22, KIF2C, KIF3A, KIF5B, KIF9, KIFBP, KIFC1,
KIN, KLC2, KLC3, KLC4, KLF13, KLF16, KLF4, KLF6, KLF7, KLHDC10, KLHDC2, KLHDC3, KLHDC4, KLHDC8B, KLHL18, KLHL20, KLHL28, KLHL36, KLHL7, KLHL8, KLHL9, KLRG1, KMT2C, KMT2D, KMT5B,
KNSTRN, KNTC1, KPNA1, KPNA3, KPNA5, KPNB1, KRR1, KRT10, KRT10-AS1, KRT17, KRT6A, KRT8, KSR1, KXD1, L3HYPDH, L3MBTL3, LACC1, LACTB, LAMC1, LAMTOR4, LARP1, LARP1B, LARS2, LAS1L, LASP1,
LATS2, LCA5L, LCOR, LDAF1, LDB1, LDHA, LDHB, LDLR, LDLRAD3, LEO1, LEPR, LEPROT, LETM1, LETMD1, LGALSL, LGMN, LGR4, LHFPL6, LIFR, LIG1, LIG4, LIMA1, LIMD1, LIMK1, LIMK2,
LIN37, LIN52, LIN54, LIPE, LIPG, LIPT2, LLGL2, LLPH, LMAN1, LMAN2, LMBR1, LMBR1L, LMLN, LMNTD2, LMO4, LMO7, LMTK2, LNP1, LNPEP, LNPK, LNX2, LONP1, LONP2, LONRF1, LOX,
LOXL1, LPAR1, LPAR2, LPCAT3, LPIN2, LPXN, LRATD1, LRATD2, LRCH1, LRCH3, LRCH4, LRFN4, LRIG2, LRIG3, LRP1, LRP2BP, LRP3, LRP6, LRP8, LRPAP1, LRPPRC, LRRC1, LRRC14, LRRC20, LRRC27,
LRRC28, LRRC37A3, LRRC37B, LRRC40, LRRC41, LRRC42, LRRC46, LRRC47, LRRFIP1, LRRFIP2, LRSAM1, LRWD1, LSG1, LSM10, LSM14A, LSM2, LSM3, LSM5, LSM6, LSM7, LSM8, LTAP1, LTBP2, LTBP4, LTBR,
LTV1, LUC7L, LUC7L2, LUC7L3, LUZP1, LYAR, LYPD5, LYPLA1, LYPLAL1, LYRM1, LYST, M6PR, MACF1, MACIR, MACO1, MACROD1, MAD2L1, MAD2L1BP, MAD2L2, MADCAM1, MAEA, MAF, MAF1, MAFF, MAGED1,
MAGOHB, MALT1, MAML1, MAML2, MAML3, MAN1A1, MAN1B1, MAN2A1, MAN2C1, MANBA, MANF, MAP1LC3B, MAP1S, MAP2K3, MAP2K4, MAP2K7, MAP3K1, MAP3K10, MAP3K13, MAP3K14, MAP3K3, MAP3K5, MAP3K8, MAP4K3, MAP4K4,
MAP7D1, MAPDA, MAPK1, MAPK14, MAPK6, MAPK7, MAPKAP1, MAPKAPK5, MAPRE2, MARCHF3, MARCHF5, MARCHF6, MARCHF7, MARF1, MARK4, MARS1, MARVELD1, MARVELD2, MASP2, MAST2, MASTL, MAT2A, MAT2B, MATCAP1, MATCAP2,
MATR3, MAU2, MAVS, MB21D2, MBD1, MBD4, MBD6, MBIP, MBLAC2, MBNL1, MBNL2, MBOAT2, MBOAT7, MBTD1, MBTPS1, MCAM, MCAT, MCCC1, MCCC2, MCEE, MCL1, MCM2, MCM4, MCM6, MCM8,
MCMBP, MCOLN1, MCPH1, MCRIP1, MCRS1, MCTP2, MCU, MCUB, MDC1, MDFIC, MDH1, MDM2, MDN1, MDP1, ME2, MEAF6, MECR, MED11, MED13, MED14, MED15, MED17, MED18, MED19, MED20,
MED21, MED24, MED25, MED26, MED27, MED28, MED30, MED31, MED4, MED7, MEF2A, MEF2B, MEF2D, MEGF8, MEIS2, MELK, MEMO1, MEPCE, MESD, METAP1, METRN, METRNL, METTL1, METTL15, METTL16,
METTL17, METTL21A, METTL23, METTL25, METTL2A, METTL2B, METTL4, METTL5, METTL8, METTL9, MEX3C, MFSD11, MFSD12, MFSD8, MGAT1, MGAT2, MGAT4A, MGAT4B, MGLL, MGME1, MGMT, MGRN1, MGST1, MGST2, MGST3,
MIA3, MIB1, MIB2, MICAL2, MICAL3, MICALL1, MICB, MICOS13, MICU2, MID2, MIEN1, MIF, MIGA1, MIGA2, MIMS2, MINDY2, MIOS, MIPOL1, MIR1915HG, MIS12, MIS18BP1, MISFA, MIX23, MKI67, MKNK1,
MKNK2, MKRN2, MLEC, MLF1, MLF2, MLLT10, MLLT3, MLLT6, MLST8, MMAA, MMD, MMP24OS, MMS19, MMS22L, MN1, MNAT1, MND1, MNMIP1, MOB1B, MOB3A, MOB3C, MOCS1, MOCS2, MOCS3, MON1B,
MORF4L2, MORN1, MORN5, MOSPD1, MOSPD2, MPC1, MPC2, MPHOSPH10, MPHOSPH6, MPHOSPH8, MPHOSPH9, MPI, MPLKIP, MPND, MPP1, MPP3, MPPE1, MPST, MPV17, MPV17L2, MRC2, MRFAP1, MRFAP1L1, MRGBP, MRI1,
MRM2, MRM3, MRNIP, MROH1, MROH8, MRPL10, MRPL12, MRPL15, MRPL16, MRPL17, MRPL2, MRPL20, MRPL21, MRPL22, MRPL24, MRPL32, MRPL33, MRPL35, MRPL36, MRPL37, MRPL39, MRPL40, MRPL42, MRPL46, MRPL48,
MRPL49, MRPL51, MRPL52, MRPL53, MRPL57, MRPL58, MRPS11, MRPS12, MRPS17, MRPS18B, MRPS18C, MRPS21, MRPS23, MRPS24, MRPS27, MRPS28, MRPS30, MRPS31, MRPS33, MRPS34, MRPS5, MRPS6, MRPS7, MRTFA, MRTFB,
MRTO4, MSANTD2, MSANTD3, MSH3, MSH6, MSI2, MSL1, MSL2, MSMO1, MST1, MST1R, MSTO1, MT2A, MTA2, MTA3, MTARC2, MTCL1, MTDH, MTERF1, MTERF2, MTERF3, MTERF4, MTF1, MTF2, MTFMT,
MTFR1L, MTG2, MTHFD1, MTHFD2L, MTHFS, MTHFSD, MTIF3, MTMR11, MTMR2, MTMR3, MTMR9, MTNAP1, MTREX, MTRF1, MTRF1L, MTRFR, MTRR, MTTP, MTURN, MTX2, MUL1, MUS81, MUTYH, MVD, MXD4,
MXRA7, MYBBP1A, MYBL1, MYCBP, MYCBP2, MYL12A, MYL6, MYL6B, MYLIP, MYO10, MYO19, MYO1B, MYO1E, MYO9A, MYO9B, MYPOP, MZT1, MZT2A, MZT2B, NAA10, NAA15, NAA20, NAA25, NAA38, NAA50

Transcription factor: PHF2 (PHD finger protein 2)
